Kinase: JAK1 (Janus kinase 1)
Organism: Homo sapiens
Source: KEA3, mentha library
Content: binding partners from mentha

Interacting proteins (96):
- ABL1 (ABL proto-oncogene 1, non-receptor tyrosine kinase)
- ABL2 (ABL proto-oncogene 2, non-receptor tyrosine kinase)
- AGO4 (argonaute RISC component 4)
- APLNR (apelin receptor)
- ARRB1 (arrestin beta 1)
- ATIC (5-aminoimidazole-4-carboxamide ribonucleotide formyltransferase/IMP cyclohydrolase)
- BRCA1 (BRCA1 DNA repair associated)
- BTK (Bruton tyrosine kinase)
- CFTR (CF transmembrane conductance regulator)
- CSF2RB (colony stimulating factor 2 receptor subunit beta)
- CSF3R (colony stimulating factor 3 receptor)
- CTDSPL2 (CTD small phosphatase like 2)
- CYLD (CYLD lysine 63 deubiquitinase)
- DSP (desmoplakin)
- DTX3L (deltex E3 ubiquitin ligase 3L)
- EGFR (epidermal growth factor receptor)
- EID1 (EP300 interacting inhibitor of differentiation 1)
- EIF2AK2 (eukaryotic translation initiation factor 2 alpha kinase 2)
- EIF4A3 (eukaryotic translation initiation factor 4A3)
- ELF3 (E74 like ETS transcription factor 3)
- ELP2 (elongator acetyltransferase complex subunit 2)
- ERBB2 (erb-b2 receptor tyrosine kinase 2)
- FLG2 (filaggrin 2)
- GHR (growth hormone receptor)
- GRB2 (growth factor receptor bound protein 2)
- H3-4 (H3.4 histone, cluster member)
- HAVCR2 (hepatitis A virus cellular receptor 2)
- HSP90AA1 (heat shock protein 90 alpha family class A member 1)
- HSP90AB1 (heat shock protein 90 alpha family class B member 1)
- IFNAR1 (interferon alpha and beta receptor subunit 1)
- IFNAR2 (interferon alpha and beta receptor subunit 2)
- IFNGR1 (interferon gamma receptor 1)
- IGF1R (insulin like growth factor 1 receptor)
- IL10RA (interleukin 10 receptor subunit alpha)
- IL13RA2 (interleukin 13 receptor subunit alpha 2)
- IL21R (interleukin 21 receptor)
- IL27RA (interleukin 27 receptor subunit alpha)
- IL2RB (interleukin 2 receptor subunit beta)
- IL2RG (interleukin 2 receptor subunit gamma)
- IL4R (interleukin 4 receptor)
- IL5RA (interleukin 5 receptor subunit alpha)
- IL6R (interleukin 6 receptor)
- IL6ST (interleukin 6 cytokine family signal transducer)
- IL9R (interleukin 9 receptor)
- INSR (insulin receptor)
- IRS1 (insulin receptor substrate 1)
- IRS2 (insulin receptor substrate 2)
- JAK1 (Janus kinase 1)
- JAK2 (Janus kinase 2)
- JAK3 (Janus kinase 3)
- KIF24 (kinesin family member 24)
- LAMP2 (lysosome associated membrane protein 2)
- LAMP3 (lysosome associated membrane protein 3)
- LPAR6 (lysophosphatidic acid receptor 6)
- LRRIQ1 (leucine rich repeats and IQ motif containing 1)
- MAGOH (mago homolog, exon junction complex subunit)
- MANSC1 (MANSC domain containing 1)
- MDM2 (MDM2 proto-oncogene)
- NOC2L (NOC2 like nucleolar associated transcriptional repressor)
- NPM1 (nucleophosmin 1)
- NTRK1 (neurotrophic receptor tyrosine kinase 1)
- OSMR (oncostatin M receptor)
- PLA2G4A (phospholipase A2 group IVA)
- PLAUR (plasminogen activator, urokinase receptor)
- PLCG1 (phospholipase C gamma 1)
- PML (PML nuclear body scaffold)
- PRKCA (protein kinase C alpha)
- PRMT5 (protein arginine methyltransferase 5)
- PTK2B (protein tyrosine kinase 2 beta)
- PTPN11 (protein tyrosine phosphatase non-receptor type 11)
- PTPN6 (protein tyrosine phosphatase non-receptor type 6)
- RACK1 (receptor for activated C kinase 1)
- RAF1 (Raf-1 proto-oncogene, serine/threonine kinase)
- RNF125 (ring finger protein 125)
- SHB (SH2 domain containing adaptor protein B)
- SIRT1 (sirtuin 1)
- SLC15A1 (solute carrier family 15 member 1)
- SMURF1 (SMAD specific E3 ubiquitin protein ligase 1)
- SOCS1 (suppressor of cytokine signaling 1)
- SOCS3 (suppressor of cytokine signaling 3)
- STAM2 (signal transducing adaptor molecule 2)
- STAT1 (signal transducer and activator of transcription 1)
- STAT3 (signal transducer and activator of transcription 3)
- STAT5A (signal transducer and activator of transcription 5A)
- STAT5B (signal transducer and activator of transcription 5B)
- STAT6 (signal transducer and activator of transcription 6)
- TAGLN (transgelin)
- TEC (tec protein tyrosine kinase)
- TENT5A (terminal nucleotidyltransferase 5A)
- TGFBR2 (transforming growth factor beta receptor 2)
- TIRAP (TIR domain containing adaptor protein)
- TNFRSF1A (TNF receptor superfamily member 1A)
- TOP1 (DNA topoisomerase I)
- TSHR (thyroid stimulating hormone receptor)
- TYK2 (tyrosine kinase 2)
- UBL4A (ubiquitin like 4A)
